Organism: Homo sapiens
Source: GTRD 20.06 (part 1 of 6)
Method: at least one ChIP-seq meta-cluster of the factor in the promoter, -1000 to +100 bp from the transcription start site

Bound genes (17072):
CKM, NAV1, MYBL2, BCL2L11, ALDH1L1-AS2, ENSG00000267173, PLSCR3, LOC124900311, VGLL4, SOCS6, ASB13, NHSL1, AREL1, AC079305.1, EMSY-DT, UBAP2, FAM86DP, LAMA1, VBP1, RECK, CLCC1, INPP1, NDUFAF4, ZBTB16, KY,
MRPL30, DUSP16, GYPC, VMP1, HMGB3P22, ZNF704, EIF3L, RILP, EXOSC6, NQO1-DT, RERG, ENSG00000235237, LINC01970, RIOK1, AL139099.4, LINC01833, PROC, C12orf57, SF3B2, SDHAP4, SKIC8, NUB1, HMGB1, RPL10, ENSG00000283234,
RAD54L, DIXDC1, KCTD15, C1QTNF2, NEIL2, STON1-GTF2A1L, SH3BGRL3, RNU4ATAC, MTMR4, CCNI2, DKC1, ENSG00000145391, CKLF-CMTM1, ACSL4, ENSG00000261349, KPNA2, NIF3L1, LTB4R, TUBD1, ENSG00000213160, CD164, JMY, ATP6V1E1, LINC03052, C1GALT1C1L,
RPS15, SUN2, KAT7, SYDE2, EMC7, LOC124904795, TRNP1, TMEM60, PTPRE, EWSR1, RPS6KB1, KDELR2, DLC1, MRM2, LINC00114, ENSG00000259577, FRRS1L, ZNF146, ALG14, ENSG00000255073, ABHD15, AL008635.1, CLP1, PRRG2, MYO15A,
CAB39, RPS26, AP1S3, TUBB4B, LINC00520, TRAK2, PGK1, LINC02817, STRAP, PRDM9, ENSG00000264488, TRIR, GATA2, ITIH4, MB, SLC25A1, AC009093.6, SLC33A1, RUSC1, ZCCHC24, GTF2H4, IFI6, MLLT10, AC105935.1, ENSG00000251461,
CDNF, C1GALT1C1, GPR37, FOXP4-AS1, AL645608.1, PIGX, GUSBP11, PTRHD1, GEMIN8, ENSG00000273154, ITGB1-DT, PRKD3-DT, RPL13P5, GPR75-ASB3, CYB5A, ENSG00000151327, MRPL39, WDR7, RTEL1P1, ENSG00000244649, PTPN18, WTAP, GCSH, IGSF8, IFT80,
GJC1, COA4, ENSG00000232298, PTPN3, ZNF234, CD247, ENSG00000233806, LOC389199, CAT, TLK2, ENSG00000258186, MAN1A2, RAB10, CARMIL1, NOMO2, CD19, MDH1B, UBR1, GPT2, ENSG00000242411, EDN1, ACSBG2, RNVU1-31, LRIF1, IRX5,
PRMT3, NAGPA-AS1, SART1, ENSG00000231856, MAP3K6, IMPA1, ENSG00000272057, AC092117.1, ENSG00000258704, ENSG00000279631, ENSG00000267395, NPHS1, AK9, ATP6V1H, PREPL, TGFBRAP1, EEF2KMT, LAMTOR4, GOT1, AK4, PTPRJ, CNOT6, AC004233.1, SLC49A3, EZR,
IFT43, SWAP70, ENSG00000257520, TTC4, LSM3, PRORSD1P, ENSG00000237259, AGPAT3, PPP4R4, IFTAP, PPP2R2A, CCDC30, PANK2, USP27X, ZNF358, MAK, FBXO2, SPAG4, FAM229B, ENSG00000230641, EIF1B, ENSG00000229401, RNASEH1, ACADVL, TDRKH,
CENPO, MORC4, ENSG00000268364, GAS2, PTPN14, MRPS7, SVIL-AS1, PSMC3, ENSG00000223935, MIR4449, BARX2, NUP37, ZBED3-AS1, PTHLH, ENSG00000256028, RBMXL1, CFAP20DC, JDP2, RAB6B, WAPL, NNAT, SFN, FDPS, PLEKHA2, ANXA4,
MMADHC, MANF, RBM11, PFAS, ITPRID2, ENSG00000267146, SGTA, RNF26, DDX3Y, KLHL21, NFKBID, FNDC3A, NRP2, POLG2, CDHR2, ENSG00000237753, BRD9P1, ATP6V0A1, PDXDC2P, LRRC37A11P, AL356859.1, SPAG16, CHAF1B, LOC124902940, RNY1,
TTC6, ENSG00000279650, DGAT2, AHDC1, DHPS, CDC42BPA, MOK, ZBTB20-AS5, PDCL, TSEN15, ENSG00000231031, MAGEE2, RSPH3, FKBP4P6, CAGE1, IL5, ATF7-NPFF, SPOCD1, PRKG1, SCP2, ZNF780B, APPL2, ARHGEF1, TLX1, MSH4,
EEF1G, SCN1B, NUP35, HARS2, RCOR3, ENSG00000230630, LNP1, PCNX4, ENSG00000236648, CHURC1-FNTB, ENSG00000249773, LOC124901355, CALHM3, ENSG00000224321, CIDEA, KLHL38, IGLV1-51, NR1D1, ENSG00000215023, GATAD1, GSTO2, OSGEPL1, ARL2BP, ENSG00000203321, CARMIL3,
P2RY14, FAM234A, ENSG00000280414, SLC38A7, ENSG00000224311, AL136360.2, TRIM36, CKB, TMPO-AS1, FADS3, HOXA10, ENSG00000250622, CLMB, CIAPIN1, RERGL, LOC105371200, SLC35D3, PANK1, ENSG00000279673, LARP4B, RFNG, MAFTRR, EIF4G3, PGLS, STX10,
CASD1, CCDC144NL, PLSCR1, NFATC1, ENSG00000249085, ZBTB46, ENSG00000282413, ENSG00000225039, MIR4710, FECH, SNRPA, TTI1, SPHK1, CDK6-AS1, MUS81, PHGDH, BARX1-DT, ENSG00000279455, TIMM44, SPO11, CERS6-AS1, MIIP, S100Z, EXOSC1, SPACA9,
HTATSF1, TANGO6, CCDC3, HMGN4, TMEM107, VPS50, GRINA, TMEM70, FCGR3A, ENSG00000255642, PPIL4, ZNF528, DIP2A, MIPEPP3, FBXO3, ANP32A, TRIM4, VDR, LOC124900339, RPL10P15, ST18, TMED9, C1QL4, ZNFX1, SPI1,
OSBP2, LINC02453, ARG2, RBM33-DT, PPP1R8, LENG8-AS1, AC005342.1, PRPH, ENSG00000206549, SLC25A35, CGGBP1, ZNF624, MAGI1, ENSG00000235189, APOLD1, NUP62CL, ALDH18A1, AL390860.1, FJX1, IKBKG, NFX1, DPCD, ENSG00000235595, FGF19, ADRA2C,
ENSG00000257488, H2BC26, LRPAP1, ENSG00000215440, FBXL7, PDLIM1, ZDHHC12, SLC30A3, ENSG00000233203, ZWINT, GRK3, CEP192, LDHAL6A, CYLD, MRPS21, ATG12, TSNAXIP1, AL157888.1, ENSG00000228323, OSTM1, SFPQ, ENSG00000226386, ERO1A, APPL1, LINC02318,
PEAK1, ENSG00000277188, NKD1, HOPX, SPAG1, ENTPD8, GABRB1, PLEKHF2, EFNA2, ZNF518A, DGKG, SLC35E1, PEX2, C2orf15, C8orf48, SORBS3, RFX5, MTFMT, ZNF581, ENSG00000234699, INSM2, IQSEC2, KIAA1143, MYL5, KRI1,
DMPK, ANKRD20A11P, FNBP1L, PLAA, TRAPPC8, FAM86C2P, SRBD1, RFC1, AC114488.3, USP47, LPGAT1-AS1, HOXA13, IRF2BP1, ANKRD22, ENSG00000282988, GMFG, LOC107986277, ZNF14, SFTA2, ALAD, RB1CC1, NOP56, ERRFI1, KREMEN1, AP3B1,
CCNDBP1, AC096759.2, ENSG00000169093, SNX25, CLK3, SLC7A7, C1orf159, PTPDC1, THBS3-AS1, TTL, AC136475.3, BHLHE40-AS1, HERC4, HMGB2, EP400P1, VPS41, HCG25, ENSG00000263620, LOC105372430, ENSG00000281937, ENSG00000186301, BBX, RSRC1, ZNF599, CNOT1,
USP22, RAB32, ENSG00000228007, C18orf32, ID2-AS1, MPHOSPH9, CAPZA1, DDX11L17, RNF207, SEMA6A, AQP10, SCLY, ETV3, ENSG00000230695, TTTY15, ENSG00000272172, ENSG00000223797, THBD, SYNE3-AS1, SNX8, NIPSNAP3B, C11orf21, LOC401442, LIX1L, HSPA2,
CNTNAP2, ARID2, CEBPE, AKR1C2, AP000282.1, FRMD3, MAGEA12, RNA5SP90, ZNF746, SESN1, NAA11, TBX2, KLHL8, ARK2C, GCC2-AS1, PABPN1, AIFM1, ENSG00000238279, ENSG00000265451, AURKA, LINC02268, LTK, PRELID3BP5, EGFR, MCRIP1,
ZNF687, FAM32A, ZSCAN31, KCNJ15, BAG2, ENSG00000159216, ATG16L2, NALF2, TMEM218, ASAH2B, SSC4D, DOCK8, SPTAN1, LOC105374655, KBTBD11, TEN1, TMEM116, HPCA, SDHD, ZFP90, DSG2, EXD2, ENSG00000183308, RARA, ANOS1,
AL139384.2, TFF3, PTEN, GPRC5B, LRRC46, VKORC1L1, XK, NCSTN, AKIP1, NMRAL1, AC016738.1, HSPBAP1P1, TLN1, KCNJ2, ENSG00000264538, BRPF1, IGSF9, ADCY8, ENSG00000255606, CHD4, DLG4, CASZ1, RNF4, HMSD, C2orf76,
SNHG32, SSBP2, ENSG00000260992, ENSG00000272195, UBAC2, RDM1, NAP1L5P1, CREBBP, SYNE1, TARS1, ANO10, NFKBIZ, DHX30, NOVA1-DT, PKM, MYO18A, KCTD5, DICER1-AS1, DYNLT1, ACSS3, MPC2, NCKIPSD, TMUB2, FANCM, KIAA0930,
BEGAIN, PHACTR4, ERI2, VWA3B, TRPM7, FEZF1-AS1, NRBP2, E2F3, ENSG00000213513, ENSG00000237298, MIR3147, FOXRED2, SLC27A5, MIR375, CTNND2, AATBC, FIBP, HUNK, RSPH4A, BCR, IGFLR1, ZNF511-PRAP1, ENSG00000234775, ACRBP, ENSG00000197943,
DKFZP434A062, GARNL3, WIPI1, KREMEN2, TBX3, DDX59-AS1, FBXO21, RALGAPA1, PCDH9, SLC41A1, ENSG00000268614, GNL1, CSK, IL21R, ENSG00000237978, ENSG00000227540, AC027307.1, ATP6V1G2, YBX3, AL353708.3, SEC23IP, HMCES, SARM1, MARCHF2, ZNF497,
ATAT1, PTRH2, RPL4, ARMC5, DPF2, TPRKB, SLC1A6, ENSG00000225521, PSME4, SCAMP1, AC009831.1, SPIN2B, AGO1, ENSG00000181135, LCA5L, MXRA8, LMTK2, WDHD1, SIRT6, POLI, MPPE1, CCT5, H2BC27P, MIR3142HG, HSD17B11,
ENSG00000242849, AC100778.3, SPEN, AL512625.2, ODAD4, ACOT2, GNPNAT1, ENSG00000266302, ARPC4, LEPROTL1, NKAPP1, CRELD1, DNMT1, PFKFB3, LINC01089, SHROOM1, ENSG00000236555, UPB1, TRPA1, EIF3A, SNRNP200, ENSG00000250244, RPL7P52, RHBDL3, YY1,
PSIP1, ROBO1, ENSG00000224418, ZNF414, BCAR3, NAP1L3, NBEAL2, TRIM62, GOLPH3L, INSR, NEAT1, AP000769.2, RFC4, DBT, SLC39A9, MIR3178, CTNNB1, CDH16, EIF2A, DONSON, PLEKHH3, BLOC1S4, P2RY8, POLR2J2-UPK3BL1, FST,
SLC25A24, AGBL5-AS1, LURAP1L-AS1, CHD7, TSLIG1, TET2, TUFM, PRKCI, FAM86B2-DT, BCORL1, CHST3, RPP30, PURG, CNNM4, FKBPL, SLC5A2, CIAO2A, ENSG00000272869, AMZ1, ZNF565, FADS2, GIGYF2, PHIP, THYN1, SORT1,
RAP1GAP, PIGC, ARL2, MRPS10, PTP4A1, MIR193BHG, TMEM14B-DT, CSDE1, POGLUT3, DRC11, PPM1F, GPR108, PDE4DIPP6, NDUFB4, ZBTB34, LOC101928053, H2BC17, PYROXD1, NPRL3, TACC1, PLPBP, IL4R, AR, AC020558.1, MHENCR,
ICA1, ESR2, ENSG00000228848, PIP5K1C, ENSG00000177738, NR4A2, ENSG00000258748, BTNL12P, ZBED11, DDX11, GNG2, ACACA, HSP90B1, RIMKLA, PAIP2B, SLCO5A1, ALDOC, MCAM, TRO, ARHGAP31, DHCR24, OSBPL7, LOC124905176, CACUL1, ZYG11A,
PJVK, UQCRQ, SLC12A9-AS1, MRPS18B, THRB, NDUFAF7, UPP1, TTC19, LINC02981, TMT1A, ZNF229, CCDC102B, LRCH1, AL161668.4, RFXANK, GAS2L1, VTRNA1-3, MRC2, LINC00200, ADGRB2, MCEE, ZNF784, BRD10, LOC101929609, PITX3,
DTX2, SRGAP2, PEX5L, KYAT1, PRSS16, BCL6, SRP14-DT, RASAL3, ARFGEF1-DT, NRAD1, ASNSD1, SIPA1L1, TCF7L2, C9, SFMBT1, UFC1, ENSG00000228960, PLEKHJ1, UQCC5, CYSTM1, JKAMP, ENSG00000268750, BCL11B, ENSG00000279048, PECAM1,
RPS15AP19, SEC23A-AS1, RASL10B, SNX17, RPL27A, DENND6A-DT, FMNL2, CNIH1, RHBDD1, CCDC83, FGF18, KATNAL1, C18orf54, ZNF585A, APAF1, MIR6891, UBQLN1-AS1, AC012339.1, DCAF15, CCDC24, PTGR1, TMEM139, HSPG2, ENSG00000279925, HAS3,
ENSG00000205464, BX005266.1, COL6A2, MANBA, SHCBP1, MEN1, PKD1P6, SLC22A3, NEK10, MCM3AP, ENSG00000275294, INAVA, HS6ST1, RPS17, ANKRD19P, CERS2, SH3GL1, NUDT3, PCDH17, MCRS1, DMAC2, ENSG00000232065, AL355001.2, ARFRP1, ENSG00000142539,
GPR137C, MKNK1, WDR44, ENSG00000266865, ZBTB11, AC092720.1, ENSG00000260657, HTRA1, CYB5R4, ENSG00000259843, ANKRD17, INTS12, ARL6IP6, FPGT, TPX2, JUND, RNASE6, ZNF816-ZNF321P, LOC124901405, ENSG00000279692, SIN3B, MTMR2, HS1BP3-IT1, C1orf35, SIDT1,
ENSG00000232161, RAB8B, SAMD4B, GMEB1, NELFCD, SAP30BP, CEP95, RXFP3, CIPC, SORCS3, ENSG00000279227, FKTN-AS1, DHDH, RABGAP1L, AC022364.1, LRMDA, JPX, DALRD3, ZNF184, ATP5PD, ENSG00000230091, ENSG00000226864, EIF4EBP2, NKAPL, MPHOSPH10P1,
SUGP2, AL157813.1, DHRS4L2, ARSK, VTRNA1-1, LONRF2P1, RNF168, QDPR, DCTN4, ENSG00000237194, ELL, ENTPD7, PANO1, STARD3, MSMO1, SRRM2, ENSG00000254610, RPL11, PSMG2, RHOG, ARL8B, OSGIN1, ENSG00000224786, HACL2, RPS6KA1,
SNORD101, ERFE, ENSG00000224467, MDGA1, NELFE, EN1, SLC4A3, TRMT1, NPLOC4, AC243571.2, PAGE1, UBE2C, UBC, CREG1, INPP5F, CTCFL, PRKCE, STAG1, MIR4674, NSMCE2, EIF2AK3-DT, TMEM105, POLR3E, AC108002.1, GNB1-DT,
CTIF, CDKN1B, CNGA1, AP001208.1, STK17A, GPS2, ALOX12B, STAT3, RAC1, RN7SKP241, ENSG00000283577, SMG5, MEIS2, AC069287.3, MINDY2-DT, AC104662.2, NEDD4L, CAST, HLA-L, ENSG00000230555, ENSG00000232480, RASSF10, NUP88, WDR24, GNGT1,
LOC100505985, GTF2A1-AS1, ENSG00000251298, CLIC1, TMEM51, FIBCD1, NLRX1, CST3, SLC8A2, REXO2, NHEJ1, ENSG00000267778, NCCRP1, ENSG00000225981, SELENOK, GGA2, AC084125.1, YPEL5, PGPEP1, CCT4, RNA5S6, ABCD4, ZFR2, DAD1, PCSK1N,
FUOM, IKZF2, WARS2, PPP1R2, EML4, CERT1, SAMD12, ADCY9, LYNX1, ENSG00000280129, TP73, LOXL3, ENSG00000214999, MIR4519, AP001160.2, BCLAF1, ILF3-DT, ENSG00000268061, RORA-AS1, AASDHPPT, CISD3, ZDHHC5, NAA50P2, MAML2, MT2A,
ELOC, AC010997.2, ENSG00000248795, GLYCTK, SLC9D1, PRPF38A, HAPLN3, CABP4, MCM7, RGMB-AS1, HOXA11-AS, MIR130AHG, SLC9A8, GTF2F1, MPND, ZDHHC16, CFAP45, MAP3K20, PJA1, OSBPL3, CSE1L, PEX1, GNG4, DCAF1, TRPC4AP,
ABLIM2, RNF175, ZBTB1, PIP5KL1, ENSG00000269403, ENSG00000254854, ZNF232, MZT2B, PLEKHA7, DNAJC3, SPINK9, SNAP47, RECQL4, ENSG00000279212, PRDM6, ZNF461, ITPR1, DRG1, TTLL11-IT1, SFXN4, ZNF708, SPCS1, MCUB, PDXDC1, DHX32,
DDX46, RANBP3-DT, WASHC4, IVNS1ABP, FKTN, ENOSF1, ENSG00000223782, IFT122, HSP90AB1, LOC124903956, CENPP, TANC1, ENSG00000204121, CDKN2A, PI4K2B, MAGEF1, BNIP3L, RAB38, CPLANE2, CST6, STRN3, SAXO1, GALM, MIR378A, ZNF674-AS1,
MYO7A, APH1A, PDGFA-DT, VPS53, MBD5, EN2-DT, ENSG00000188365, WRN, XPNPEP1, INF2, DPH7, CCDC136, KIF17, TOMM7, SRSF7, PCBD2, SYAP1, ENSG00000251548, CENPA, ENSG00000283233, ENSG00000235010, C8orf76, ENSG00000175170, PMS2P7, ENSG00000229388,
AC022523.1, CKMT2, TMEFF1, MAD2L1, DPY19L1, LINC01778, TAB3, LZTS2, TMEM53, STXBP5, CDH3-AS1, TIPIN, EPHA10, NRTN, SMIM1, OSCAR, ENSG00000250159, COLCA1, SGMS1, MED25, ZNF347, ENSG00000258620, ENSG00000232445, CEP57, PUM1,
ENSG00000262651, CNPPD1, CSTF1, ENSG00000264148, E2F6, KDM2A, E2F4, COPS8, BMPER, ENSG00000253477, TMEM274P, AP000347.2, FAABTP, HNRNPUL2-BSCL2, MMRN2, RETREG2, BUB1B, MRPL49, TRPV6, RGS14, ZNF668, KSR2, SF3B6, ZFP91, AGAP1,
MAGOHB, SHH, ESAM-AS1, ENSG00000234142, GOLT1A, C1orf50, FLCN, OAT, RAET1G, SERPINA1, GPD1, TRIM33, SYT8, PLXNA4, MFSD11, ABTB2, SHQ1, AC144450.1, AIDA, ZNF221, CDK16, CLHC1, PSRC1, TRIM16L, CIBAR1,
RAB11FIP1, STPG1, SPRYD4, DOCK3, PLEKHG1, AGBL4, CXXC5, TCF3, PGRMC2, FBXO31, AC005746.2, ENSG00000261884, ENSG00000253563, PPP3CA, RB1-DT, TOMM40, MRPL53, GUCD1, SLC39A13, SESN3, TSPEAR-AS1, CORO1B, LRRC37A16P, TRIM54, KIFBP,
BTBD3, ARHGAP19, ZBTB4, SNRPF-DT, POMGNT2, RASL11A, NOP14, BATF3, EXOG, ENSG00000267036, RTF2, LINC02154, RBM3, AC020765.2, CFAP61, ZNF136, ZNF280B, GSDMA, LINC01409, DOP1A, MEA1, RP2, LINC00574, RNU6-464P, E2F7,
HDAC3, AC025580.3, SLC35C1, DOT1L, SLC15A4, ATP5MF-PTCD1, MIB2, METAP2, CFAP206, EBF3, AC004156.1, HMGN3, SNORD42B, KIF13A, C17orf114, IFFO2, RAP2A, CRAMP1, NEURL1, EMILIN2, DNAJB4, ENSG00000234636, NEPRO-AS1, APOA1, MIR146B,
STX3, ENSG00000159712, TLCD2, PFN4, PPP1R26, AMDHD1, UBE2R2, SLC12A5, HOMER3, ANP32E, CHLSN, AL356441.1, AASDH, NCDN, TNIP2, ENSG00000269476, WDR35-DT, EPB41L1, NUDT14, LOC122526780, OSTC, COQ8A, RBM25, AC133550.3, TLCD3A,
USP18, LHFPL6, ETV6, C11orf68, AKAP5, BIRC7, TM9SF4, ALG12, SNORD104, FUT1, GOLGB1, DMRT2, FAM227B, VTN, TMEM229B, SUPT3H, LHX4, ENSG00000231988, HSDL1, PLXND1, GGNBP2, TTC39C, PSMB3, LINC02361, TTC21B,
NBPF15, ENSG00000226085, GSTA4, ZNF250, SCAMP4, SMARCAD1-DT, ETV1, RPS6KA4, PDZRN3, HDHD5-AS1, ASAP2, LSP1P4, MIS18A, MOB3C, MIR3171, CNOT2, UBA7, ELAVL1, C12orf76, CDC42EP5, ANKRD13B, CCRL2, ENSG00000261487, ACYP1, ENSG00000228616,
SMPD4, GNAI1, NFU1, URGCP-MRPS24, HYAL2, ENSG00000226853, LINC03014, LINC02356, STOX1, IGFN1, ARMC3, DNAJC25, MARS1, ENSG00000230084, PRR29, SEC16A, CTU1, MTG2, AC008734.2, ORC1, LOC101927708, RFPL2, MAGEC2, AC005837.4, LPP,
ZEB1, ITPK1, BLTP1, DHDDS, DLX4, KIAA1328, PREX1, SEPTIN11, AC125494.3, MIR378D2HG, ENSG00000267764, PIP5K1A, ENSG00000177337, CRB3, TRAF4, HGSNAT, POLR2J2, ROCK1P1, BRME1, DIMT1, GATD1-DT, LRRC37A5P, ENSG00000260219, BLVRB, SACS,
ANKRD13C, SPMIP8, CYP27A1, ENSG00000249572, ENSG00000244300, ATP13A4, SEC24A, ZNF25-DT, CDADC1, ITPR3, RBM4, ENSG00000280225, ELOVL7, ENSG00000270761, C5orf63, VPS35L, CALCOCO2, ENSG00000255236, LOC124909376, AC008115.1, FLJ16779, KMT5B, WDR89, ATP5MC1, CLCN6,
COL4A4, ANK2, MOV10L1, SCNN1A, RN7SL832P, MIEN1, ERC2, AC023078.1, AL121906.1, SLC6A14, AC022007.1, ENSG00000279865, SUCLA2, HAUS5-DT, ENSG00000250654, GEMIN4, ENSG00000254553, UNG, CFAP263, TFCP2, POMP, SMARCD2, EME2, GATB, SMARCAD1,
LYPD6B, MED23, HNRNPL, NDUFS7, SNRPA1, LHFPL1, SNHG11, EXOSC9, RPL26, DEPDC1, IL12A-AS1, CRACR2A, SYK, PRMT5-DT, NARS2, SNORD15A, MIR4254, CHST14, ENSG00000227799, LINC02506, MYO10, ENSG00000233170, ACP2, SLIRP-OT1, AMER1,
CALCR, ZNF260, MYO6, NAA10, LIMS2, SAAL1, TBC1D25, CAMKK1, ESYT2, HOXA2, PPFIBP1, PIGL, TNFSF12-TNFSF13, NAT10, EPHB2, CD72, C10orf88, PPIL3, DCTN6-DT, TAGLN2, JAZF1, ENSG00000256790, TSTD3, GUF1, ACTN3,
PLCXD2, CARD8, ENSG00000237557, KCTD10, KCNA7, LRRC45, PFKL, RNU1-1, NKD2, LINC02963, STN1, LY75-CD302, STK11, ZCCHC12, AC022098.4, NUTM2B-AS1, LOC124905119, ARSJ, RIC3, GSKIP, STX2, COXFA4L2, SLC2A6, FAM171B, RIBC1,
LOC102723305, INO80C, CTNNAL1, PTPN23-DT, MACC1, INHA, ANAPC15, ENSG00000227014, PIH1D1, SLC7A10, RAB11B-AS1, LURAP1, ENSG00000269646, ATP2B1, ENSG00000253917, C9orf72, ADORA1, HIC1, ABHD11, AAAS, TULP3, ATP6V0D1, MC4R, RETREG3, MAML3,
TADA2B, CDC42BPB, CLVS2, POLR3F, SAXO3, STXBP6, PPP1R18, ZNF510, LEAP2, PLCXD1, POMK, PHF6, ARHGAP29, ENSG00000281010, ATG2B, ENSG00000241621, KLC2, TP53I11, DNAH6, VPS8, SPOCK1, MAB21L4, RGS20, NADSYN1, FAM178B,
ANKRD36, FMN1, RNF223, FAM187A, ACTR2, CEP131, PRDM11, KATNB1, LOC105371430, RPL7AP70, ENSG00000261761, WHSC1L2P, ZNF654, SEMA4F, TIPE3, CEP152, WASL-DT, NFXL1, XXYLT1, SNORD32A, TMEM87A, FLVCR2, VANGL1, MSL2, EOLA2,
COL9A3, EN2, PPP1R14C, RAVER1, PRKACA, IL6ST-DT, ZNF500, CNKSR3, MOCS1, NETO2, MMACHC, TXLNA, GNAI2, HOXB6, DSC3, GABRA6, EPRS1, ENSG00000267518, GEMIN7, TTC12-DT, SLC30A2, IMMT, CTTNBP2NL, TRIM37, MSR1,
TVP23B, TSEN34, ENSG00000226036, ZNF610, ZBTB44-DT, ZNF709, AC244090.3, MVK, TNFRSF10C, C2orf69P1, TNFRSF11A, SYDE1, C19orf25, PKNOX2, YIPF2, MECR, KLHL29, AQP7, PAAF1, AC002310.2, ENSG00000238123, ANAPC16, RPL15, POPDC2, AC092807.3,
PTGDS, PRIM2, CFAP276, ASH1L, AC040914.1, MIR212, SNN, TMEM38A, FBXL3, MAFG-AS1, RNF214, ENSG00000239523, OSBPL11, EPB41L4A-DT, ENSG00000141858, AL139288.1, ABTB1, LINC01191, SERPINC1, PRXL2A, DNAAF4-CCPG1, CCNA1, ZNF281, FAM217B, RAD21L1,
SRGAP2B, ENSG00000254518, ENSG00000280340, AC009126.1, PLIN3, RNF167, UBXN7, ZNF503, ZBTB35, LPP-AS2, RAE1, MYO5C, KCNH6, MIOS, CPLX1, ADPGK, AP001056.1, ENSG00000273129, ENSG00000204060, EPC2, SH3YL1, AC027682.6, HMBS, RHOBTB3, MIF,
LINC02901, TFAP2E, AL121761.1, MLH1, ENSG00000214900, ENSG00000274605, TGIF1, ACSL1, MIR4466, LBH, CCDC57, TMEM91, FAM43A, KCNQ4, C1orf74, SRRD, FAM199X, PITRM1, USP8, SLC25A48, BTN2A2, DUSP19, MAPK13, SVIL, ZNF57,
ZNF516, CHIC1, UFL1, FBXL5, TRAM2-AS1, USP12, C17orf67, SNORD59A, SLC29A1, TUBGCP4, MTHFR, GNS, SKIDA1, CYP51A1-AS1, ENAH, ELP6, IL10RA, RAPGEF5, NBPF12, ICE1, ENSG00000254670, PNPLA6, ARF6, TSKU-AS1, B3GALNT2,
ADGRA3, B4GAT1-DT, FOXRED1, PIGU, ENSG00000236869, BRD1, SLC12A2-DT, SPCS3, WDPCP, CFAP418, PPP2R5C, PEDS1, CENPBD1P, SNTB2, ENSG00000260572, IRF7, FCHO1, AC093752.2, SUGT1P3, PWWP2B, CTAGE3P, SERPINB9, EEF1E1, BLCAP, NRCAM,
ROPN1L, AC009163.7, DFFA, XPNPEP3, PDE4C, TIMM8A, RAD23B, ST8SIA6, MMS19, CPT2, ACOT9, GPN1, EIF2B3, ENSG00000277108, ANKDD1A, PCBD1, FAM86C1P, RALY, U2SURP-AS1, MEF2C-AS1, PRKCQ, MSANTD2, KIF5C, MIR2113HG, REX1BD,
LOC100419928, PAXBP1, ENSG00000278382, METTL8, DOCK11, ACVR1, TMEM126B, SKAP2, MTDH, LOC124903567, TVP23A, VMA22, TMEM132E-DT, SCAMP3, TDRKH-AS1, FASTKD4, TSPAN3, TMEM125, PER3, SLC25A21, GPR156, FMR1-AS1, TUSC1, SDHAF3, PSMB7,
TLE3, LRFN3, MRPL28, GIPC1, PRMT5, KBTBD3, AC090826.2, ARL5A, HEXB, WNT10A, LRP2BP, ATP2B1-AS1, TSPYL6, USB1, AP5Z1, GNG7, AC244452.3, ENSG00000236491, SH3KBP1, TNFRSF13B, ORAI1, OGT, RAB17, ENSG00000236617, MEMO1P4,
AL392172.1, NLK, AC007563.2, MRPL2, TRMU, DCAF13, NDUFB1, SYT10, PIAS2, VAMP1, TAF1A, ST3GAL3, RGP1, THRAP3, AC073957.1, VAMP2, FGF1, LOC100288637, WDR19, DUSP4, NPEPPS, YTHDC2, ANKRD18B, PGBD2, TNFRSF19,
WDR37, SLIT2, SPPL3, EML2-AS1, CYB5R1, ALDH1A3, KIF2C, ZNF695, KCNC1, SEMA3A, NAGLU, ENSG00000229167, RFX2, TTLL1-AS1, GUSBP5, ENSG00000233487, ZNF362, VCPKMT, CDC20, EMC9, CEP112, AC079336.1, ENSG00000240063, RN7SKP168, SNORD60,
LINC01623, FEZ2, SON, ELAVL3, ENSG00000253669, CHFR, UCKL1, SNX12, PPP5C, TNFAIP1, SNHG10, PSCA, PRDX2, GBA1, POC5, AL137856.1, SERGEF, ESYT1, ENSG00000275630, AC025754.1, FRMD8, F11-AS1, ST6GALNAC2, ACE, AC069213.1,
MBOAT2, MPP3, AL034374.1, CDKL1, MIR6781, TOGARAM2, TFDP2, ENSG00000267740, BRSK2, CD302, NEDD8-MDP1, ENSG00000223691, ENSG00000275674, PLEKHO1, UIMC1, MST1L, SGSM3, USP40, MED8, NHP2, TPP2, HOXB-AS1, MAPRE2, MRPS30-DT, TXNL1,
CHMP1B, EIF4E2, C1QBP, FAM13A, SLC25A39, CLDN3, GNL2, CDC50B, LAMA3, JPH1, AC018521.2, FOXC2, RNU6ATAC, ACVRL1, TAFA2, ESRP1, PABPC4, ELF2, COPS7B, MST1, ADAMTS5, HMGN5, HM13, PDAP1, ENSG00000203804,
UBE2L3, ENSG00000214347, TSNAX-DISC1, SLAIN1, ENSG00000237453, VAMP7, LIN52, EEF1A1P23, SLF2, SLC35G2, HMX3, HLA-A, VCF2, ENSG00000279799, AC013565.3, LYSMD2, CYP17A1-AS1, FLII, LINC02709, PIGW, NDRG4, ATP8A2, NACAD, ROM1, AP001172.2,
MAX, RCC2, SNRNP27, ZNF321P, RABAC1, ABCF1, HDHD3, PCED1B, CYP27B1, CD163L1, PHLDA1, PIAS1, GDI1, PHC3, LMAN2, COPZ1, CTDP1-DT, CCDC28A-AS1, CYTH3, SIAH1, BET1L, G6PC3, COLGALT1, AC017100.1, CRTAP,
TCF25, BTG1, PPP6R1, ZNF628, UGCG, PMP22, CUTC, ENTR1, RCC1, AFDN, LHX2-AS1, BRMS1, COQ9, LOC791091, SEC14L2, SPC24, MAP3K14, NAA80, SNRNP25, TPM1, TNNC1, AMZ2P1, GFAP, MIR7974, SLC68A1,
INPP5J, EVL, CCDC138, DHH-AS1, TMEM127, RPL26L1, MIR3155A, GM2A, MT3, CDH1, VAT1, HMGN1, ABTB3, SHROOM4, AC079949.1, VWDE, SLC16A5, VLDLR, C1orf116, ARSD, DPY19L3, TSLIG3C, KANK3, LRRC8D, LOC100422497,
DCAF6, SNHG4, IRGQ, MT-ND4L, MYH14, BBS1, AGL, AC092143.2, FAM114A2, AL354892.1, CC2D2B, RNGTT, POLR2J3-UPK3BL2, ENSG00000258384, RFXAP, TMEM123-DT, GLTP, TOR1B, CHCHD3, ENSG00000224361, KDM4A, ENSG00000232022, BRD4, CDK17, EDF1,
PCCB, ATM, ADAMTS2, HSD11B2, AFF1, RPL31, NAV2, LANCL1, KCNMB4, TMCO1, ROMO1, POLR2L, PSD, PTPN9, EXOC3L1, MED26, KLHL27, TBC1D13, IRF2-DT, PPP2R5A, AC090607.5, SAPCD2, ANKRD24, ZC3H7A, MIR184,
ECE1, EPS8L2, NT5M, ENSG00000181222, BUB1, RSRC2, THAP10, BSDC1, NMT1, TOR1AIP2, CENPS, ZNF879, ENSG00000231808, ZNF223, PAQR3, CEP76, KCNJ11, MAGEE1, PLPPR3, C14orf39, SRA1, ACVR2A, ENSG00000270504, AC103724.3, NTNG1,
DPM1, ACER3, ENSG00000224167, ABCC13, ENSG00000270332, AAMDC, IRAG1, FRY, TMEM143, ENSG00000272710, CEBPG, ENSG00000146147, DNAJB11, ENSG00000205622, POLR3G, ENSG00000226355, BBS7, PRECSIT, GASK1B, GRIN3B, CDAN1, ZNHIT6, LINC00472, MIR548AY, DPP10,
ENSG00000254829, UTP14A, KIF1C, EIF2B2, MTMR10, RBM26, PPRC1, NKX3-2, NPFFR2, ARMC7, CERS6, INSYN1, NPHP3-AS1, RPAP3, OTUD4, ACO2, GHET1, RAB11B, CHST12, SNX19, LOC124900372, TNXB, SEPTIN7P11, DOCK9, RFX2-AS1,
H3C9P, RNF145, SLFN5, AL353708.1, ENSG00000245112, ENSG00000237643, CLEC4OP, H1-2, SEPTIN4, RASIP1, TIAM1, RSPH1-DT, MIR141, STMP1, DIS3L, NAT9, UXT, CCM2L, COX6B2, SPECC1L-ADORA2A, ENSG00000228065, RAI14, TUBA1B, ALDH1B1, PLAAT1,
SSX1, PRPF40A, BPHL, TATDN3, NBPF11, YTHDF2, SLC10A3, DCUN1D5, KIF5B, ERAL1, SOX2, CYP17A1, PRKAR2B, AC053503.5, GOSR2, CRBN, MAP3K15, FOXA1, LEPROT, ALDH9A1, KIF21A, RGS7BP, JAK3, ENSG00000277563, HID1,
CHCHD5, ENSG00000256632, NDUFV3, TXN, SMIM15, STXBP5L, ZNF470, ENY2, EIF5A, TRIAP1, ENSG00000234062, ZFAS1, C19orf48P, RAD23A, SUN1, XAGE-4, RNU5F-1, ENSG00000261427, PIGZ, ARHGAP5, H3C12, IFT172, ARPC1A, ENSG00000258665, NDUFAF1,
SLC37A2, UBXN11, PLIN2, C21orf58, DUSP22, RNF40, ZFP69, CDC37L1-DT, RECQL5, LMTK3, MAP4K4, CHD1L, GADD45G, P4HTM, MBTPS1, ECPAS, DYNC1LI2-DT, BLOC1S5, TNC, TMOD2, THAP1, AC004771.4, PPP2R3A, ZNF555, KRT17,
ARK2N, DNM1L, PABIR1, GTF2IP1, Z93930.2, IFT27, MACROH2A1, SNORD84, DHX8, DAZAP2, ALG10, ENSG00000249141, GPAM, SYNCRIPP1, RPL39L, MFSD6L, GRK2, SAMD10, AL357078.1, Metazoa_SRP, TCF7, LINC01270, DYNLT2B, MED12L, MIR320A,
CCNL1, NUP58, SEC24D, GALNT1, OTULIN, ENSG00000252139, CACNA1A, SERAC1, DGKA, COSMOC, AUH, ARMC9, MYH10, NODAL, ZNF540, CASP7, AC121338.2, ITPRIPL2, MARK3, GAPVD1, PITX1, RTF1, CTSB, GRM8, CLUL1,
ABCE1, MCAT, EXOC5, PRKCZ-DT, ERCC8, H2BC10, TRPS1, MRTFA, GSDME, TTBK2, HEXD, TRIM6, XKR8, ENSG00000259984, ZNF527, EGR1, PIP4K2A, TBC1D22A, LRP11-AS1, MT-TP, COG2, ZNF787, APOM, ABCD3, NEK1,
IRX4, CSRNP2, LTBP2, TRIM59, NDST3, CNEP1R1, KLHL20, ATP5MC2, KCTD9, ELOA-AS1, PVR, ASIC3, DUS2, PLPP2, NDFIP1, AL139035.1, ZNF20, DXO, RGS9, ANXA2R-AS1, ASNS, ENSG00000271002, ENSG00000267360, ENSG00000273015, NRXN1,
APPBP2, DLX6, CBX3, TMPRSS4, ZNF547, MIR4513, CMIP, PLEKHM2, ENSG00000221990, FBXO34-AS1, RBM33, DCTN6, COL9A2, ENSG00000261080, KIF18A, CCM2, RPL5, LINC02043, BRCA1, SMAD6, ARHGEF4, PLRG1, PITX2, ENSG00000260519, HNF1A-AS1,
GSTM2, ENSG00000233225, ZNF692-DT, DTD2, MIR4767, SNORD16, RREB1, IER2, POLR2H, FXYD1, FANCB, FNBP1, ENSG00000214111, MIR6815, NANS, ENSG00000181227, AL162311.3, SDK2, DENND2D, BTK, TNFAIP8, AP005262.2, PPP1CB, LRATD1, NOS1AP,
BICRAL, MEST, EXOSC10, GALNT8, TRMT10A, HMMR, ENSG00000248503, HOGA1, ATP6V0E2-AS1, WDR55, C10orf53, ENSG00000255234, VASP, ALS2CL, MIR4258, ENSG00000272969, NLN, GATAD2A, EGLN3, CLDN7, DTL, ENSG00000261029, ACCS, DDX10, ZNF473-AS1,
UBAP2L, GALNT16, YIPF3, UTP25, CNST, CTR9, AHNAK, CRACDL, ENSG00000156273, KIN, TMEM219, LYPLA2, HEATR3, FEZF1, LINC01285, AC131934.1, CLDN15, NAA35, SLC25A15, SCAT2, RNF227, SPCS3-AS1, H2AC10P, SPATA22, POFUT4,
KRT73-AS1, CCDC43, DISP1, NONO, MT-TE, FXYD3, SZRD1, SHC2, PRKCQ-AS1, CKS2, ENSG00000270604, TINF2, TMF1, ENSG00000272081, PCGF5, LMF2, CSPP1, ENSG00000244627, ENSG00000242444, PPAN, RNA5SP155, HNRNPR, PCBP1-AS1, XRCC1, LINC01101,
PTPRN2, MRS2, NAA60, MAGI2, DARS2, EGFR-AS1, RPL32, DYRK1A, AC009309.1, FIP1L1, CCDC51, UPP2, MLF2, DAAM1, SNAP25-AS1, PPIH, PDGFA, PLXNB1, RGMB, CYP4F3, CROCCP2, VPS33B-DT, IGDCC3, DQX1, GPBP1,
CLDND1, SCART1, ENSG00000237517, MRPL40, CELF1, CPS1, RNU6-9, ENSG00000235513, ADSL, BTRC, PPP3CA-DT, KIF23-AS1, FAM219A, WWP2, DKK1, ENSG00000241907, AC233992.3, ZNF398, PIGT, AC068987.3, HMGA2, ENSG00000233766, ABHD16A, ARHGEF18, ANKH,
AC004597.1, EPHX2, ENSG00000278966, DPY19L2P1, LMBRD1, BLTP2, ENSG00000283563, NOXO1, TGFB1, FRAT2, ABHD13, SLC10A7, NUDT19P5, UBE3A, PRDM2, ZNF230, BECN1, CDR2, CDC27, QSOX2, MARCHF1, BCYRN1, CTU2, AC020908.2, SLC22A4,
CDK8, RARRES2, ENSG00000257512, ITSN1, COX7A2, LOC317727, EHMT2, AL360270.3, GALNT12, GINS2, ELAC1, BDNF, SERHL, ALG5, GPBP1L1, ENSG00000267059, NR2F1-AS1, ENSG00000165121, RASGRP3, CYP11A1, SLC7A5, IGFBP4, TRAPPC12, YPEL2, SDR16C5,
LOC124903398, ERICH6, CRYBA2, SCO2, UBR3, ENSG00000205534, RIMS1, AJUBA, EPM2A-DT, DNAJA3, MOB1A, UBL3, PPP1R16A, DFFB, SAMD4A, CBX5, ARHGAP26, AP001267.2, POP5, NT5C, SPATA24, MAN2B2, ITGB4, JAG1, HEATR5A,
RPL23, TULP4, KLHL11, ENSG00000258529, IRX2, N4BP2L2, HSF2BP, MAGEH1, ZNF597, ZNF519, TNRC6B, ENSG00000227438, EFR3A, GAS1RR, LINC00327, ENSG00000276528, TP53RK, ZNF845, BBOF1, G3BP2, COQ10A, VPS35, ENSG00000223768, ENSG00000259826, SPNS1,
GGA3, FAM174A-DT, POLR3D, KCNJ6, PCOLCE-AS1, RBM23, LRRC74B, CHCHD1, NBR2, ATIC, SMG7, LOC127814295, ARHGAP20, RNA5SP488, COL22A1, THBS3, ERC1, SDAD1, NAA20, CANX, G3BP1, CES1, ENSG00000267312, PRIMA1, DDX11L2,
TGFBR3L, ENSG00000269181, ENSG00000258790, FYN, ENSG00000256742, TAF9B, ENSG00000260702, LINC01342, RTN4R, ATG10, ELMO1, EIF5A2, SPTLC2, GNRHR2, ENSG00000218198, CDCA5, MCMBP, CITED4, FOXL1, ENSG00000265888, SNORD43, TUBG1, ARHGEF26-AS1, MPZL2, TSC22D3,
JARID2, TADA3, DDIT4L, SOCS7, TKT, ENSG00000267321, RBAK-RBAKDN, FZD7, ZHX1, ELOVL5, PDF, LOC101929566, ACAD10, CNTNAP3, ENSG00000240006, CLPTM1, RBM5, SCMH1-DT, NCOA3, ENSG00000272104, HLTF-AS1, ENO2, ABCA5, PPFIA4, C6orf52

Factor: NRF1 (nuclear respiratory factor 1)
